# vesicle fusion

Organism: Homo sapiens
Source: Harmonizome dataset GO Biological Process Annotations 2015
Set type: biological process

Fusion of the membrane of a transport vesicle with its target membrane. (Gene Ontology, GO_0006906)

Genes (83):
- ANKFY1 (ankyrin repeat and FYVE domain containing 1)
- BET1 (Bet1 golgi vesicular membrane trafficking protein)
- C2CD4A (C2 calcium dependent domain containing 4A)
- C2CD4B (C2 calcium dependent domain containing 4B)
- C2CD5 (C2 calcium dependent domain containing 5)
- CAV2 (caveolin 2)
- DOC2A (double C2 domain alpha)
- DOC2B (double C2 domain beta)
- DYSF (dysferlin)
- EEA1 (early endosome antigen 1)
- GNAI3 (G protein subunit alpha i3)
- GOSR2 (golgi SNAP receptor complex member 2)
- IRAG2 (inositol 1,4,5-triphosphate receptor associated 2)
- NKD2 (NKD inhibitor of Wnt signaling pathway 2)
- RAB20 (RAB20, member RAS oncogene family)
- RAB34 (RAB34, member RAS oncogene family)
- RAB39A (RAB39A, member RAS oncogene family)
- RAB7A (RAB7A, member RAS oncogene family)
- RAB8A (RAB8A, member RAS oncogene family)
- RAB8B (RAB8B, member RAS oncogene family)
- RAB9A (RAB9A, member RAS oncogene family)
- RAB9B (RAB9B, member RAS oncogene family)
- RBSN (rabenosyn, RAB effector)
- RPH3A (rabphilin 3A)
- RPH3AL (rabphilin 3A like (without C2 domains))
- SAMD9L (sterile alpha motif domain containing 9 like)
- SEC22A (SEC22 homolog A, vesicle trafficking protein)
- SEC22C (SEC22 homolog C, vesicle trafficking protein)
- SNAP23 (synaptosome associated protein 23)
- SNAP25 (synaptosome associated protein 25)
- SNAP29 (synaptosome associated protein 29)
- SNAP47 (synaptosome associated protein 47)
- SNAPIN (SNAP associated protein)
- STX10 (syntaxin 10)
- STX11 (syntaxin 11)
- STX12 (syntaxin 12)
- STX16 (syntaxin 16)
- STX17 (syntaxin 17)
- STX19 (syntaxin 19)
- STX1A (syntaxin 1A)
- STX1B (syntaxin 1B)
- STX2 (syntaxin 2)
- STX3 (syntaxin 3)
- STX4 (syntaxin 4)
- STX5 (syntaxin 5)
- STX6 (syntaxin 6)
- STX7 (syntaxin 7)
- STX8 (syntaxin 8)
- SYT1 (synaptotagmin 1)
- SYT10 (synaptotagmin 10)
- SYT11 (synaptotagmin 11)
- SYT12 (synaptotagmin 12)
- SYT13 (synaptotagmin 13)
- SYT14 (synaptotagmin 14)
- SYT16 (synaptotagmin 16)
- SYT17 (synaptotagmin 17)
- SYT2 (synaptotagmin 2)
- SYT3 (synaptotagmin 3)
- SYT4 (synaptotagmin 4)
- SYT5 (synaptotagmin 5)
- SYT6 (synaptotagmin 6)
- SYT7 (synaptotagmin 7)
- SYT8 (synaptotagmin 8)
- SYT9 (synaptotagmin 9)
- SYTL1 (synaptotagmin like 1)
- SYTL2 (synaptotagmin like 2)
- SYTL3 (synaptotagmin like 3)
- SYTL4 (synaptotagmin like 4)
- SYTL5 (synaptotagmin like 5)
- TC2N (tandem C2 domains, nuclear)
- TSNARE1 (t-SNARE domain containing 1)
- USO1 (USO1 vesicle transport factor)
- VAMP1 (vesicle associated membrane protein 1)
- VAMP2 (vesicle associated membrane protein 2)
- VAMP3 (vesicle associated membrane protein 3)
- VAMP5 (vesicle associated membrane protein 5)
- VAMP7 (vesicle associated membrane protein 7)
- VAMP8 (vesicle associated membrane protein 8)
- VAV3 (vav guanine nucleotide exchange factor 3)
- VPS4A (vacuolar protein sorting 4 homolog A)
- VTI1A (vesicle transport through interaction with t-SNAREs 1A)
- VTI1B (vesicle transport through interaction with t-SNAREs 1B)
- YKT6 (YKT6 vesicular SNARE protein)

Link: http://amigo.geneontology.org/amigo/term/GO:0006906
